Organism: Homo sapiens
Source: DisGeNET, all sources
Class: Disease or Syndrome

Score 0.3 or more (6):
- LAMA3 (laminin subunit alpha 3)
- LAMB3 (laminin subunit beta 3)
- LAMC2 (laminin subunit gamma 2)
- ITGB4 (integrin subunit beta 4)
- COL17A1 (collagen type XVII alpha 1 chain)
- ITGA3 (integrin subunit alpha 3)

Score below 0.1, mostly text-mined (10):
- LAD1 (ladinin 1)
- DST (dystonin)
- COL7A1 (collagen type VII alpha 1 chain)
- EGF (epidermal growth factor)
- CXCL8 (C-X-C motif chemokine ligand 8)
- LAMA5 (laminin subunit alpha 5)
- LAMC1 (laminin subunit gamma 1)
- YAP1 (Yes1 associated transcriptional regulator)
- EXPH5 (exophilin 5)
- PLA1A (phospholipase A1 member A)

Disease: Junctional Epidermolysis Bullosa
UMLS: C0079301
